Phenotype: imaginal tissue
Species: Drosophila melanogaster
Database: FlyBase phenotype annotations (phenotypic class, or the anatomical structure affected)
Description: Any group of similar imaginal cells, such as an imaginal disc, imaginal ring or imaginal island, or a precursor tissue that forms one of them. These tissues develop separately from other embryonic and larval tissues and they generate adult structures during metamorphosis.
Identifier: FBbt:00047552
Synonyms: imaginal structure
Parent terms: is a developing material anatomical entity
Child terms with annotated genes: embryonic imaginal tissue (27); larval imaginal tissue (706); dorsal imaginal tissue (1); ventral imaginal tissue (1)
Further genes annotated only to more specific terms: 714

Genes whose perturbation gives this phenotype (1):
- pit (pitchoune): pit<10> (larval stage) PMID:9716523
